Organism: Homo sapiens
Source: Harmonizome dataset GeneRIF Biological Term Annotations
Set type: biological term
Association: gene-biological term associations from literature-supported statements describing functions of genes
Measurement: association by literature curation

Genes (254):
ABCC8, ABL1, ACE, ACO2, ADAM33, ADAMTS8, ADIPQTL2, ADRB1, ALK, ALMS1, APC, APOE, APP, AREG, ARF6, ARHGDIB, ARMC5, ARX, ATM, ATP13A2, ATP7B, BCL2, BCL6, BCR, BIRC5,
BMP2, BMPR2, BRAF, BRCA1, BRCA3, BSG, BTK, C3, C4A, C4B, CAPN3, CCL2, CCND1, CD5, CDH3, CDKN1B, CDKN2A, CDX2, CEACAM1, CFH, CFTR, COL1A1, COL4A3, COL4A4, COP1,
CRABP1, CRP, CRTC1, CSNK2A1, CSNK2A2, CTNNB1, CX3CR1, CXCR4, DAPK1, DAXX, DCBLD2, DEFB1, DEFB4A, DICER1, DIRAS3, DKC1, DLEC1, DNM2, DNMT1, DUSP1, ECE1, ECE2, EGFR, EIF4E, EMD,
EPCAM, ERBB2, ERG, ETV6, EXOSC10, EZH2, F2, F2RL2, F8, FAS, FASLG, FBN1, FBXO7, FCGR3A, FKBP5, FLG, FLT3, FLT3LG, FOXA1, FSCN1, FUT2, FUT3, GADD45A, GATA1, GBA1,
GGCX, GH1, GLI1, GLI3, GNAS, HIPK2, HLA-A, HLA-DQA1, HLA-DQB1, HLA-G, HMGA1, HMGA2, ICOS, ID4, IDH1, IDH2, IFNL3, IGF1, IL10, IL17A, IL1B, IL1R2, IL25, IL4, IL5,
IL6, JAG2, JMJD6, KCNJ11, KIR2DL3, KIT, KRAS, KRT7, LACRT, LAMA5, LEP, LMNA, LMNB1, LRP1B, LRP5, LY96, MAML2, MAPK1, MAPT, MCL1, MDM2, MEFV, MIF, MIR15A, MIR16-1,
MIR218-1, MKI67, MME, MMP2, MMP9, MSH2, MSH6, MTHFD1, MYC, NCAM1, NEU3, NF1, NF2, NFKB1, NGFR, NME1, NOD2, NPM1, NPY, NR3C1, NR3C2, NSD2, OPRM1, OXSR1, P2RX3,
PAX2, PAX8, PDGFRA, PECAM1, PGR, PIK3CA, PIN1, PLA2G6, PLAT, PLAUR, PLN, PMS2, POLH, POLR2A, PRKG1, PROM1, PTCH1, PTEN, PTGER4, PTGIS, PTGS2, PTPN13, PYCARD, RAD17, RELN,
REN, RET, RHCE, RHD, RMRP, RNF213, RPGRIP1, RUNX1, RYR2, S100A2, SCN5A, SERPINE1, SGCE, SH2D1A, SHARPIN, SHH, SIRT1, SLC16A1, SMAD4, SNRNP35, SOCS1, SOCS3, SOCS4, SPP1, STOML2,
TAP1, TERT, TET1, TET2, TFE3, TGFB1, TGFBR1, TH, TNF, TNFSF10, TNFSF13B, TNNI3, TP53, TP63, TP73, TRAPPC2, TREX1, TRIM39-RPP21, TUBB4A, TWIST1, TYRP1, UQCC1, VAPB, VEGFA, VTCN1,
VWF, WIF1, WNT7A, YBX1

Gene list: often
